Structure: adrenal medulla
Species: Mus musculus
Database: Alliance of Genome Resources curated wild-type expression
Identifier: EMAPA:18428
Parent terms: part of adrenal gland
Aspect: anatomical structure

Genes expressed here (233):
- Adh7: (TS28, RNA in situ) PMID:16047160
- Hao2: (TS23, RNA in situ) PMID:21267068
- Sod2: (TS26, immunohistochemistry) PMID:21710439; (TS24, immunohistochemistry) PMID:21710439; 5 more
- Ren2: (TS23, RNA in situ) PMID:21267068
- Avpi1 (arginine vasopressin-induced 1): (TS23, RNA in situ) PMID:21267068
- Penk: (TS26, immunohistochemistry) PMID:10357937
- Lpcat3: (TS23, RNA in situ) PMID:21267068
- Chek1: (TS28, RT-PCR) PMID:21425081
- Dlk2: (TS24, immunohistochemistry) PMID:30888503
- Ache: (TS26, immunohistochemistry) PMID:10357937
- Hand2: (TS23, RNA in situ) PMID:21267068; (TS22, RNA in situ) PMID:8533092
- Rundc3a: (TS23, RNA in situ) PMID:21267068
- Pam: (TS23, RNA in situ) PMID:21267068
- Isl1 (ISL1 transcription factor, LIM/homeodomain): (TS23, knock-in reporter) PMID:23906961
- Grk5: (TS28, knock-in reporter)
- Gabbr1: (TS28, knock-in reporter)
- Wnt5b: (TS23, RNA in situ) PMID:21267068
- Clspn: (TS28, RT-PCR) PMID:21425081
- Ffar3: (TS28, RT-PCR) PMID:21518883
- Gpc4: (TS23, RNA in situ) PMID:21267068
- Capn7: (TS28, knock-in reporter)
- S100a16: (TS23, RNA in situ) PMID:21267068
- Reln: (TS22, RNA in situ) PMID:9337136
- Esrra: (TS28, knock-in reporter)
- Ghitm: (TS23, RNA in situ) PMID:21267068
- Fzd8 (frizzled class receptor 8): (TS28, knock-in reporter)
- Gpr85: (TS28, RNA in situ) PMID:15018813
- Mst1r: (TS25, RNA in situ) PMID:8545120
- Lrp10: (TS28, RNA in situ) PMID:11123907
- Slc18a1: (TS28, knock-in reporter)
- Tubb3: (TS22, immunohistochemistry) PMID:19187780
- Erbb2: (TS24, immunohistochemistry) PMID:7887448
- Rab27a: (TS23, RNA in situ) PMID:21267068
- Cfh: (TS23, RNA in situ) PMID:21267068
- Slc25a30 (solute carrier family 25, member 30): (TS23, RNA in situ) PMID:21267068
- Btg2: (TS28, RNA in situ) PMID:18195048
- Ndrg2: (TS28, immunohistochemistry) PMID:16520977
- Acly: (TS23, RNA in situ) PMID:21267068
- Eps8: (TS24, RNA in situ) PMID:7566980
- Celf3: (TS23, RNA in situ) PMID:21267068
- Slc35g2: (TS23, RNA in situ) PMID:21267068
- Scg2 (secretogranin II): (TS22, RNA in situ) PMID:36237181; (TS27, RNA in situ) PMID:36237181; 2 more
- Star: (TS23, RNA in situ) PMID:21267068
- Ttc39c: (TS23, RNA in situ) PMID:21267068
- Acox1: (TS23, RNA in situ) PMID:21267068
- Ctnna2: (TS23, RNA in situ) PMID:21267068
- Cmbl: (TS23, RNA in situ) PMID:21267068
- Prune2 (prune homolog 2): (TS23, RNA in situ) PMID:21267068
- Amer2: (TS22, RNA in situ) PMID:20503382
- Adm: (TS28, knock-in reporter) PMID:11149956
- Ddc: (TS22, immunohistochemistry) PMID:17967881
- Scnn1g: (TS27, RNA in situ) PMID:36237181; (TS22, RNA in situ) PMID:36237181; 2 more
- Peg3: (TS28, knock-in reporter) PMID:10195900
- Pdlim5: (TS23, immunohistochemistry) PMID:16549780
- Gramd1b: (TS23, RNA in situ) PMID:21267068
- Stam2: (TS26, knock-in reporter) PMID:22143071; (TS24, knock-in reporter) PMID:22143071; 1 more
- Sema5a: (TS28, knock-in reporter)
- Frs2: (TS22, immunohistochemistry) PMID:19187780
- Stk17b: (TS28, RNA in situ) PMID:16517594
- Axl: (TS28, knock-in reporter)
- Adamtsl2: (TS24, immunohistochemistry) PMID:17509843
- Ercc6l: (TS28, RT-PCR) PMID:21425081
- Gcna: (TS22, immunohistochemistry) PMID:9291464
- Adgre5: (TS28, knock-in reporter)
- Tgfbr1: (TS28, knock-in reporter)
- Tle4: (TS22, RNA in situ) PMID:8892234
- Lgr5: (TS28, RNA in situ) PMID:9920770
- Slc1a4: (TS28, immunohistochemistry) PMID:15631009
- Sez6l2: (TS23, RNA in situ) PMID:21267068
- Lonp1: (TS23, RNA in situ) PMID:21267068
- Gfra3: (TS27, RNA in situ) PMID:10860579; (TS28, RNA in situ) PMID:10860579
- Lmbr1l: (TS28, knock-in reporter)
- Erg: (TS25, immunohistochemistry) PMID:21060730
- Slc40a1: (TS28, knock-in reporter)
- Gria4: (TS23, RNA in situ) PMID:21267068
- B3galt2: (TS28, knock-in reporter)
- Mapkapk2: (TS28, knock-in reporter)
- Nefl: (TS23, RNA in situ) PMID:21267068
- Scg3: (TS23, RNA in situ) PMID:21267068
- Exo1: (TS28, RT-PCR) PMID:21425081
- Uchl1: (TS22, RNA in situ) PMID:24123561; (TS23, RNA in situ) PMID:7600671; 3 more
- H1f10: (TS23, immunohistochemistry) PMID:28766996; (TS28, immunohistochemistry) PMID:28766996; 1 more
- Lrp1b: (TS22, RNA in situ) PMID:36237181; (TS26, RNA in situ) PMID:36237181; 2 more
- Shc4: (TS22, immunohistochemistry) PMID:21117147
- Gata3: (TS22, RNA in situ) PMID:7956841; (TS23, RNA in situ) PMID:21267068
- Chst3: (TS28, knock-in reporter)
- Cebpb: (TS23, RNA in situ) PMID:21267068
- Myl1: (TS26, RNA in situ) PMID:36237181; (TS27, RNA in situ) PMID:36237181; 2 more
- Appl2: (TS23, RNA in situ) PMID:21267068
- Atf5: (TS23, RNA in situ) PMID:21267068
- Ret: (TS28, RNA in situ) PMID:10860579; (TS27, RNA in situ) PMID:10860579
- Pde11a: (TS28, immunohistochemistry) PMID:33127481
- Ppm1f: (TS28, knock-in reporter)
- 6720475J19Rik: (TS23, RNA in situ) PMID:21267068
- Mtmr2: (TS28, knock-in reporter)
- Frmd5: (TS23, RNA in situ) PMID:21267068
- Hsd3b5 (hydroxy-delta-5-steroid dehydrogenase, 3 beta- and steroid delta-isomerase 5): (TS23, RNA in situ) PMID:21267068
- Prdm10: (TS24, immunohistochemistry) PMID:20132732
- Dcps: (TS23, RNA in situ) PMID:21267068
- Tbx3: (TS23, RNA in situ) PMID:21267068
- Rgs5: (TS27, RNA in situ) PMID:36237181; (TS27, RNA in situ) PMID:33500353; 4 more
- Xdh: (TS23, RNA in situ) PMID:21267068
- Tnfrsf12a (tumor necrosis factor receptor superfamily, member 12a): (TS23, RNA in situ) PMID:21267068
- Slc31a1: (TS23, RNA in situ) PMID:21267068
- Pcp4: (TS25, RNA in situ) PMID:12609609
- Efemp2: (TS28, knock-in reporter)
- Rfc1: (TS28, RT-PCR) PMID:21425081
- Mtmr1: (TS28, knock-in reporter)
- Lrrn2: (TS23, RNA in situ) PMID:21267068
- P2rx3: (TS22, immunohistochemistry) PMID:12351197
- Hand1: (TS23, RNA in situ) PMID:7649392
- Txnl1: (TS28, RNA in situ) PMID:16438969
- Map3k12: (TS25, RNA in situ) PMID:9010475
- Ccn2: (TS22, immunohistochemistry) PMID:10595311
- Nr4a2: (TS27, RNA in situ) PMID:9520484
- Zdhhc24: (TS23, RNA in situ) PMID:21267068
- Gfra4: (TS28, RNA in situ) PMID:10860579; (TS27, RNA in situ) PMID:10860579
- Chgb (chromogranin B): (TS23, RNA in situ) PMID:21267068
- Adamts5: (TS28, knock-in reporter)
- Celsr2: (TS28, knock-in reporter)
- Sox2: (TS23, RNA in situ) PMID:21267068
- Erbb3: (TS27, RNA in situ) PMID:33500353
- Hes3: (TS22, RNA in situ) PMID:9152013
- Cdt1: (TS28, RT-PCR) PMID:21425081
- Nefm (neurofilament, medium polypeptide): (TS26, immunohistochemistry) PMID:14975714
- 9530091C08Rik: (TS23, RNA in situ) PMID:21267068
- Pno1: (TS28, RNA in situ) PMID:23029399
- Dcaf4 (DDB1 and CUL4 associated factor 4): (TS23, RNA in situ) PMID:21267068
- Slc9a6: (TS28, knock-in reporter)
- Gda: (TS23, RNA in situ) PMID:21267068
- Erap1 (endoplasmic reticulum aminopeptidase 1): (TS28, knock-in reporter)
- Cux1: (TS28, northern) PMID:7910552
- Rad18: (TS28, RT-PCR) PMID:21425081
- Gucy1b1: (TS23, RNA in situ) PMID:21267068
- Chaf1b: (TS28, RT-PCR) PMID:21425081
- Sox8: (TS28, knock-in reporter) PMID:11564878
- Ccdc93: (TS23, RNA in situ) PMID:21267068
- Phox2a: (TS28, northern) PMID:7910552
- Tlx2: (TS23, RNA in situ) PMID:21267068; (TS28, RNA in situ) PMID:9176491
- Th: (TS22, RNA in situ) PMID:33500353; (TS28, RNA in situ) PMID:15452869; 19 more
- Ppm1g: (TS28, knock-in reporter)
- Alas1 (aminolevulinic acid synthase 1): (TS23, RNA in situ) PMID:21267068
- Ern1: (TS23, RNA in situ) PMID:21267068
- Eme1: (TS28, RT-PCR) PMID:21425081
- Gdpd1: (TS23, RNA in situ) PMID:21267068
- Cartpt: (TS22, immunohistochemistry) PMID:25989220; (TS24, immunohistochemistry) PMID:25989220; 1 more
- Phox2b: (TS22, knock-in reporter) PMID:15733675; (TS23, knock-in reporter) PMID:15733675; 1 more
- Pkd1: (TS25, RNA in situ) PMID:10213389; (TS22, RNA in situ) PMID:10213389; 1 more
- Srxn1: (TS23, RNA in situ) PMID:21267068
- Angpt2: (TS26, immunohistochemistry) PMID:18836739
- Uhrf1: (TS28, RT-PCR) PMID:21425081
- Notum: (TS26, RNA in situ) PMID:36237181; (TS24, RNA in situ) PMID:36237181; 2 more
- Adcyap1r1: (TS23, RNA in situ) PMID:21267068
- Itpk1: (TS25, knock-in reporter) PMID:19482943
- Postn: (TS24, immunohistochemistry) PMID:18040074
- Tbc1d7: (TS23, RNA in situ) PMID:21267068
- Fabp4 (fatty acid binding protein 4, adipocyte): (TS23, RNA in situ) PMID:21267068
- Mki67: (TS27, immunohistochemistry) PMID:22198434; (TS26, immunohistochemistry) PMID:30850723; 2 more
- Sox10: (TS23, RNA in situ) PMID:22988430; (TS23, RNA in situ) PMID:21267068; 2 more
- Fhod3: (TS23, RNA in situ) PMID:21267068
- Creb3: (TS23, RNA in situ) PMID:21267068
- Ackr3: (TS23, RNA in situ) PMID:21267068
- Iws1: (TS28, immunohistochemistry) PMID:30208029
- Akr1cl (aldo-keto reductase family 1, member C-like): (TS23, RNA in situ) PMID:21267068
- Smoc1: (TS23, RNA in situ) PMID:21267068
- Tbc1d1: (TS26, RNA in situ) PMID:26572137
- Disp2: (TS23, RNA in situ) PMID:21267068
- Slc43a2: (TS23, RNA in situ) PMID:21267068
- Slc2a4: (TS26, RNA in situ) PMID:26572137
- Cacng3: (TS28, knock-in reporter)
- Myo7a: (TS23, RNA in situ) PMID:9278160
- Ptprs: (TS22, RNA in situ) PMID:9784606; (TS24, RNA in situ) PMID:9784606
- Hsd3b1: (TS23, RNA in situ) PMID:21267068
- Gata6: (TS23, RNA in situ) PMID:21267068
- Lynx1: (TS23, RNA in situ) PMID:21267068
- Rian: (TS23, RNA in situ) PMID:21305344; (TS23, RNA in situ) PMID:21855964
- Pnmt: (TS23, immunohistochemistry) PMID:25989220; (TS27, RNA in situ) PMID:33500353; 8 more
- Apex1: (TS28, RT-PCR) PMID:21425081
- Arnt2: (TS23, RNA in situ) PMID:21267068; (TS23, RNA in situ) PMID:9545558
- Aifm2: (TS23, RNA in situ) PMID:21267068
- Hmg20a: (TS23, RNA in situ) PMID:21267068
- Abtb2: (TS23, RNA in situ) PMID:21267068
- Vasn: (TS22, knock-in reporter) PMID:22426063
- Gpr19: (TS28, knock-in reporter)
- Ptprf: (TS24, RNA in situ) PMID:9784606; (TS22, RNA in situ) PMID:9784606
- Nr0b2: (TS23, RNA in situ) PMID:21267068
- Itgb5: (TS23, RNA in situ) PMID:11936189
- Aldh1a3: (TS28, RNA in situ) PMID:11744377
- Gsk3b: (TS28, knock-in reporter)
- Cdkn1b: (TS23, immunohistochemistry) PMID:11218061; (TS25, immunohistochemistry) PMID:11218061; 2 more
- Rnf180 (ring finger protein 180): (TS23, RNA in situ) PMID:21267068
- Phlda1: (TS23, RNA in situ) PMID:21267068
- Cacna1c: (TS28, knock-in reporter)
- Rora: (TS23, RNA in situ) PMID:21267068
- Bltp2 (bridge-like lipid transfer protein family member 2): (TS23, RNA in situ) PMID:21267068
- Agtr2: (TS22, RNA in situ) PMID:7731139
- Serinc3: (TS23, RNA in situ) PMID:21267068
- Npy (neuropeptide Y): (TS24, RNA in situ) PMID:15226823
- Itga2: (TS23, RNA in situ) PMID:21267068
- Ncam1: (TS22, RNA in situ) PMID:15733675
- Cadps: (TS28, RNA in situ) PMID:15820695
- Etfrf1: (TS23, RNA in situ) PMID:21267068
- Mmp16: (TS28, knock-in reporter)
- Grik5: (TS28, knock-in reporter)
- F830045P16Rik: (TS23, RNA in situ) PMID:21267068
- Phpt1: (TS28, immunohistochemistry) PMID:19396692
- Eps15: (TS24, RNA in situ) PMID:7566980; (TS25, RNA in situ) PMID:7566980
- Dlk1: (TS24, immunohistochemistry) PMID:30888503
- Pam16: (TS26, immunohistochemistry) PMID:12704206
- Rgs4: (TS28, knock-in reporter); (TS22, RNA in situ) PMID:14627646
- Sod1: (TS24, immunohistochemistry) PMID:18716442; (TS22, immunohistochemistry) PMID:18716442; 2 more
- Ide: (TS23, RNA in situ) PMID:21267068
- Mmp17: (TS28, knock-in reporter)
- Lrrn3: (TS23, RNA in situ) PMID:21267068
- Ramp1: (TS27, RNA in situ) PMID:33500353
- Pcgf1: (TS23, RNA in situ) PMID:21267068
- Ptprd: (TS22, RNA in situ) PMID:9784606; (TS24, RNA in situ) PMID:9784606
- Por: (TS23, RNA in situ) PMID:21267068
- Fosl2: (TS24, immunohistochemistry) PMID:7700631; (TS24, RNA in situ) PMID:7700631; 2 more
- Cpt1c: (TS23, RNA in situ) PMID:21267068
- Ly6m: (TS23, RNA in situ) PMID:21267068
- H1f0: (TS28, immunohistochemistry) PMID:28766996
- Hsd3b6: (TS23, RNA in situ) PMID:21267068
- Adgrb2: (TS28, knock-in reporter)
- Chga: (TS22, RNA in situ) PMID:33500353; (TS27, RNA in situ) PMID:33500353
- Sst: (TS26, immunohistochemistry) PMID:10357937
- Thrb: (TS27, knock-in reporter) PMID:25774556
- Slc18a2: (TS22, immunohistochemistry) PMID:12351197
- Adipor2: (TS28, knock-in reporter)
- Stmn4: (TS27, RNA in situ) PMID:33500353
- Elavl2: (TS27, RNA in situ) PMID:33500353
- Il4ra: (TS23, RNA in situ) PMID:21267068
- Atp8a1: (TS28, knock-in reporter); (TS25, RNA in situ) PMID:11015572
